Organism: Danio rerio
Source: Alliance of Genome Resources disease annotations
Evidence codes: IEA electronic annotation

Associated genes (1):
- ace (angiotensin I converting enzyme (peptidyl-dipeptidase A) 1): implicated via orthology, IEA based on ACE (Hsa)

Further genes annotated to more specific terms (1):
- tyrobp (transmembrane immune signaling adaptor TYROBP)

Disease: subacute sclerosing panencephalitis
A viral encephalitis that has material basis in persistent central nervous system infection of the wild-type measles virus (Morbillivirus hominis) characterized by onset of personality or behavioral changes and intellectual deterioriation years after initial infection, followed by progressive decline in motor function, akinetic mutism or coma, and death. Higher incidence or shorter latency periods may be observed in those initially infected under the age of 2 or in cases of intrafamilial transmission.
Identifier: DOID:8970
Synonyms: Dawson's encephalitis; Dawson's inclusion body encephalitis; inclusion body encephalitis, measles; SSPE; subacute sclerosing leukoencephalitis; subacute sclerosing leukoencephalopathy
Parent terms: is a viral encephalitis; is a measles; is a Slow Virus Diseases
Child terms with annotated genes: Nasu-Hakola disease (1)
